Disease: psoriasis 2
Species: Xenopus tropicalis
Database: Alliance of Genome Resources disease annotations
Description: A psoriasis that has material basis in heterozygous mutation in the CARD14 gene on chromosome 17q25.
Identifier: DOID:0080475
Synonyms: Psoriasis Susceptibility 2; PSORS2
Parent terms: is a psoriasis
Evidence codes: IEA electronic annotation

Associated genes (1):
- card14 (caspase recruitment domain family member 14): implicated via orthology, IEA based on CARD14 (Hsa), Card14 (Mmu)
